Organism: Mus musculus
Source: Mouse Genome Informatics, Mammalian Phenotype annotations of single-gene genotypes

Genes whose perturbation gives this phenotype (8):
- Ap1m2 (adaptor protein complex AP-1, mu 2 subunit): Ap1m2<tm1.1Ohno>/Ap1m2<tm1.1Ohno> PMID:23684748
- Bcl2 (B cell leukemia/lymphoma 2): Bcl2<tm1Tsu>/Bcl2<tm1Tsu> PMID:7812968
- Brca1 (breast cancer 1, early onset): Brca1<tm5.1Cxd>/Brca1<tm5.1Cxd> PMID:19996295
- Hr (Hr, lysine demethylase and nuclear receptor corepressor): Hr<rh>/Hr<rh> PMID:10536052
- Mex3a (mex3 RNA binding family member A): Mex3a<tm1.1(KOMP)Vlcg>/Mex3a<tm1.1(KOMP)Vlcg> PMID:32052574
- Slc24a3 (solute carrier family 24 (sodium/potassium/calcium exchanger), member 3): Slc24a3<em#Ebje>/Slc24a3<em#Ebje> PMID:33807999
- Slc6a4 (solute carrier family 6 (neurotransmitter transporter, serotonin), member 4): Slc6a4<tm2.1Rbl>/Slc6a4<tm2.1Rbl> PMID:27111230
- Thra (thyroid hormone receptor alpha): Thra<tm2Jas>/Thra<tm2Jas> PMID:11416151; Thra<tm1Jas>/Thra<tm1Jas> PMID:11416151

Phenotype: decreased small intestinal villus height
decreased height of the tiny hair-like projections which protrude from the inside of the small intestine and contain blood vessels that capture digested nutrients that are absorbed through the intestinal wall; usually accompanied by crypt elongation or hyperplasia
Identifier: MP:0014082
Synonyms: decreased small intestinal villous height; reduced small intestinal villous height; reduced small intestinal villus height; shortened small intestinal villi
Parent terms: is a abnormal small intestinal villus morphology
